Organism: Gallus gallus
Source: Gene Ontology annotations
Aspect: biological process
Evidence codes: IBA biological aspect of ancestor; IEA electronic annotation; ISS sequence or structural similarity

Genes annotated directly (4):
- BRF1: involved in, IBA
- GTF3C6: involved in, IEA; IBA
- POLR1D: involved in, IBA; IEA
- TBP (TATA-box binding protein): involved in, ISS; IEA

Genes annotated directly: involved in, IEA (12):
GTF3C2, GTF3C3, POLR1C, POLR2E, POLR2F, POLR2L, POLR3A, POLR3B, POLR3E, POLR3F, POLR3G, POLR3GL

Further genes annotated to more specific terms (11):
- BDP1
- CRCP (CGRP receptor component)
- GTF3C1
- GTF3C5
- ICE2 (interactor of little elongation complex ELL subunit 2)
- LOC121111906
- POLR3K
- SNAPC1 (small nuclear RNA activating complex polypeptide 1)
- SNAPC3 (small nuclear RNA activating complex polypeptide 3)
- SNAPC4 (small nuclear RNA activating complex polypeptide 4)
- SNAPC5 (small nuclear RNA activating complex polypeptide 5)

GO term: transcription by RNA polymerase III
The synthesis of RNA from a DNA template by RNA polymerase III, originating at an RNAP III promoter.
Identifier: GO:0006383
Synonyms: transcription from Pol III promoter; transcription from RNA polymerase III promoter
Parent terms: is a DNA-templated transcription
Child terms with annotated genes: transcription initiation at RNA polymerase III promoter (18); termination of RNA polymerase III transcription (10); 5S class rRNA transcription by RNA polymerase III (3); snRNA transcription by RNA polymerase III (5); tRNA transcription by RNA polymerase III (4)
